Set: PMC5973839 F1
Species: Homo sapiens
Database: Enrichr library PFOCR Pathways 2023
Study: PMC5973839
Set type: genes read from a pathway figure of a published paper
Resource: https://pfocr.wikipathways.org/

Genes (9):
AR, ENO1, ENO1B, GAPDH, GAPDH-PS15, GLO1, HAGH, PGM1, TPI1
